cristae formation
Xenopus tropicalis, Gene Ontology annotations

The assembly of cristae, the inwards folds of the inner mitochondrial membrane.

Identifier: GO:0042407
Parent terms: is a inner mitochondrial membrane organization
Aspect: biological process
Evidence codes: IBA biological aspect of ancestor; IEA electronic annotation; ISS sequence or structural similarity

Genes annotated directly (6):
- apoo (apolipoprotein O): acts upstream of or within, IEA | involved in, IBA
- apool (apolipoprotein O-like): acts upstream of or within, IEA | involved in, IBA
- dnajc11 (DnaJ heat shock protein family (Hsp40) member C11): acts upstream of or within, IEA | involved in, IBA
- immt (inner membrane protein, mitochondrial): involved in, IBA
- micos13 (mitochondrial contact site and cristae organizing system subunit 13): involved in, IBA
- samm50 (SAMM50 sorting and assembly machinery component): acts upstream of or within, ISS
